# Tbc1d2

Organism: Mus musculus
Source: miEAA, miRTarBase mature

microRNAs (9):
- mmu-miR-34b-5p
- mmu-miR-34c-5p
- mmu-miR-31-5p
- mmu-miR-449b
- mmu-miR-5129-5p
- mmu-miR-491-5p
- mmu-miR-449c-5p
- mmu-miR-34a-5p
- mmu-miR-449a-5p
